# KIAA1324L

Organism: Homo sapiens
Source: miEAA, NPInter mature

microRNAs (6):
hsa-miR-212-5p hsa-miR-892c-3p hsa-miR-132-3p hsa-miR-19b-1-5p hsa-miR-4676-3p hsa-miR-452-3p
